regulation of heart contraction
Danio rerio, Gene Ontology annotations

Any process that modulates the frequency, rate or extent of heart contraction. Heart contraction is the process in which the heart decreases in volume in a characteristic way to propel blood through the body.

Identifier: GO:0008016
Synonyms: regulation of cardiac contraction
Parent terms: is a regulation of blood circulation
Regulates: regulates heart contraction
Child terms with annotated genes: regulation of heart rate (13); negative regulation of heart contraction (2); positive regulation of heart contraction (6); regulation of cardiac muscle contraction (7); cardiac conduction (6); regulation of cardiac conduction (2)
Aspect: biological process
Evidence codes: IEA electronic annotation; IGI genetic interaction; IMP mutant phenotype

Genes annotated directly (14):
- abcc9 (ATP binding cassette subfamily C member 9): acts upstream of or within, IMP PMID:31575858
- atp2a2a (ATPase sarcoplasmic/endoplasmic reticulum Ca2+ transporting 2a): acts upstream of or within, IMP PMID:16314582
- foxn4 (forkhead box N4): acts upstream of or within, IMP PMID:9007249 | involved in, IMP PMID:18347092
- gja3 (gap junction protein, alpha 3): acts upstream of or within, IMP PMID:15213236
- grk3 (G protein-coupled receptor kinase 3): acts upstream of or within, IMP PMID:25104355
- grk5 (G protein-coupled receptor kinase 5): acts upstream of or within, IMP PMID:25104355
- isl1a (ISL LIM homeobox 1a): acts upstream of or within, IMP PMID:23455426
- mcu (mitochondrial calcium uniporter): acts upstream of or within, IGI with ZFIN:ZDB-GENO-980202-1494, ZFIN:ZDB-MRPHLNO-150506-1 PMID:25588501; IMP PMID:33424641
- melk (maternal embryonic leucine zipper kinase): acts upstream of or within, IMP PMID:16024803
- s100a1 (S100 calcium binding protein A1): involved in, IEA
- scn12aa (sodium channel, voltage gated, type XII, alpha a): acts upstream of or within, IGI with ZFIN:ZDB-MRPHLNO-100616-1, ZFIN:ZDB-MRPHLNO-100616-3 PMID:20339120; IGI with ZFIN:ZDB-MRPHLNO-100616-1, ZFIN:ZDB-MRPHLNO-120105-1 PMID:20339120; IMP PMID:20339120; IMP PMID:25282101
- tbx2b (T-box transcription factor 2b): acts upstream of or within, IMP PMID:18347092
- vapa (VAMP (vesicle-associated membrane protein)-associated protein A): acts upstream of or within, IGI with ZFIN:ZDB-MRPHLNO-130625-1, ZFIN:ZDB-MRPHLNO-200130-3 PMID:29879376; IMP PMID:29879376
- vegfaa (vascular endothelial growth factor Aa): acts upstream of or within, IMP PMID:15998812

Further genes annotated to more specific terms (27):
- apln (apelin)
- strip2 (striatin interacting protein 2)
- desma (desmin a)
- spx (spexin hormone)
- pkd2 (polycystic kidney disease 2)
- kcne4 (potassium voltage-gated channel subfamily E regulatory subunit 4)
- skia (SKI proto-oncogene a)
- emd (emerin)
- phox2ba (paired like homeobox 2Ba)
- sorbs2b (sorbin and SH3 domain containing 2b)
- adm2b (adrenomedullin 2b)
- si:dkey-28b4.8 (si:dkey-28b4.8)
- popdc2 (popeye domain cAMP effector 2)
- adrb2b (adrenoceptor beta 2, surface b)
- mybpc3 (myosin binding protein C3)
- tmem65 (transmembrane protein 65)
- rnf207b (ring finger protein 207b)
- tmem161b (transmembrane protein 161B)
- adma (adrenomedullin a)
- pln1 (phospholamban 1)
- apela (apelin receptor early endogenous ligand)
- gja5a (gap junction protein, alpha 5a)
- tnni3k (TNNI3 interacting kinase)
- admb (adrenomedullin b)
- tafazzin (tafazzin, phospholipid-lysophospholipid transacylase)
- chd7 (chromodomain helicase DNA binding protein 7)
- wtip (WT1 interacting protein)
